Organism: Homo sapiens
Source: Harmonizome dataset GO Cellular Component Annotations 2015
Set type: cellular component

Genes (21):
ATP5PD, ATP5F1A, ATP5MC1, ATP5PO, ATP5F1B, ATP5ME, ATP5MK, ATP5IF1, ATP5MJ, ATP5F1C, ATP5F1D, ATP5MG, ATP5PB, PPIF, ATP5MC3, MT-ATP8, MT-ATP6, ATP5MC2, ATP5PF, ATP5F1E, ATP5MF

Gene list: mitochondrial proton-transporting atp synthase complex
A proton-transporting ATP synthase complex found in the mitochondrial membrane. (Gene Ontology, GO_0005753)
Link: http://amigo.geneontology.org/amigo/term/GO:0005753
